Vascular lesions
Homo sapiens, DisGeNET, all sources

UMLS: C1402315
Class: Disease or Syndrome

Score below 0.1, mostly text-mined (111):
- APOE (apolipoprotein E)
- MYC (MYC proto-oncogene, bHLH transcription factor)
- KRIT1 (KRIT1 ankyrin repeat containing)
- ELN (elastin)
- MTOR (mechanistic target of rapamycin kinase)
- PDCD10 (programmed cell death 10)
- BGN (biglycan)
- CD34 (CD34 molecule)
- CHI3L1 (chitinase 3 like 1)
- F10 (coagulation factor X)
- IL6 (interleukin 6)
- SMAD4 (SMAD family member 4)
- RASA1 (RAS p21 protein activator 1)
- TEK (TEK receptor tyrosine kinase)
- TNF (tumor necrosis factor)
- VEGFA (vascular endothelial growth factor A)
- CCM2 (CCM2 scaffold protein)
- NAT2 (N-acetyltransferase 2)
- SERPINA3 (serpin family A member 3)
- ACTB (actin beta)
- ALDH2 (aldehyde dehydrogenase 2 family member)
- APOH (apolipoprotein H)
- APP (amyloid beta precursor protein)
- AQP1 (aquaporin 1 (Colton blood group))
- BRAF (B-Raf proto-oncogene, serine/threonine kinase)
- CAD (carbamoyl-phosphate synthetase 2, aspartate transcarbamylase, and dihydroorotase)
- RUNX2 (RUNX family transcription factor 2)
- CD36 (CD36 molecule (CD36 blood group))
- ENTPD1 (ectonucleoside triphosphate diphosphohydrolase 1)
- CEBPD (CCAAT enhancer binding protein delta)
- CRH (corticotropin releasing hormone)
- CST3 (cystatin C)
- CYP1A1 (cytochrome P450 family 1 subfamily A member 1)
- CYP2D6 (cytochrome P450 family 2 subfamily D member 6 (gene/pseudogene))
- CYP2E1 (cytochrome P450 family 2 subfamily E member 1)
- DDX5 (DEAD-box helicase 5)
- NQO1 (NAD(P)H quinone dehydrogenase 1)
- EGFR (epidermal growth factor receptor)
- EPAS1 (endothelial PAS domain protein 1)
- EPHX1 (epoxide hydrolase 1)
- GEM (GTP binding protein overexpressed in skeletal muscle)
- GJA1 (gap junction protein alpha 1)
- NR3C1 (nuclear receptor subfamily 3 group C member 1)
- CXCL1 (C-X-C motif chemokine ligand 1)
- GSTM1 (glutathione S-transferase mu 1)
- GSTT1 (glutathione S-transferase theta 1)
- GYPA (glycophorin A (MNS blood group))
- HIF1A (hypoxia inducible factor 1 subunit alpha)
- HLA-A (major histocompatibility complex, class I, A)
- HLA-B (major histocompatibility complex, class I, B)
- HMGB1 (high mobility group box 1)
- HOXA9 (homeobox A9)
- IDH1 (isocitrate dehydrogenase (NADP(+)) 1)
- IDH2 (isocitrate dehydrogenase (NADP(+)) 2)
- IGF2 (insulin like growth factor 2)
- IL1A (interleukin 1 alpha)
- IL1B (interleukin 1 beta)
- IL10 (interleukin 10)
- IRF1 (interferon regulatory factor 1)
- IRF3 (interferon regulatory factor 3)
- IRF7 (interferon regulatory factor 7)
- ITGAD (integrin subunit alpha D)
- ITGB2 (integrin subunit beta 2)
- KIR3DL1 (killer cell immunoglobulin like receptor, three Ig domains and long cytoplasmic tail 1)
- LOX (lysyl oxidase)
- LOXL2 (lysyl oxidase like 2)
- MMP9 (matrix metallopeptidase 9)
- MPO (myeloperoxidase)
- MTHFR (methylenetetrahydrofolate reductase)
- NOTCH3 (notch receptor 3)
- OLR1 (oxidized low density lipoprotein receptor 1)
- PRDX1 (peroxiredoxin 1)
- PAH (phenylalanine hydroxylase)
- PAK1 (p21 (RAC1) activated kinase 1)
- PCYT1A (phosphate cytidylyltransferase 1A, choline)
- PLG (plasminogen)
- PRRX1 (paired related homeobox 1)
- LGMN (legumain)
- RBP4 (retinol binding protein 4)
- REN (renin)
- RENBP (renin binding protein)
- CCL2 (C-C motif chemokine ligand 2)
- SOX9 (SRY-box transcription factor 9)
- SPP1 (secreted phosphoprotein 1)
- TCF21 (transcription factor 21)
- TGFB1 (transforming growth factor beta 1)
- TGFB2 (transforming growth factor beta 2)
- TGFBI (transforming growth factor beta induced)
- TGFBR2 (transforming growth factor beta receptor 2)
- TP53 (tumor protein p53)
- TTR (transthyretin)
- VWF (von Willebrand factor)
- NHERF1 (NHERF family PDZ scaffold protein 1)
- AIM2 (absent in melanoma 2)
- NES (nestin)
- ADAMTS13 (ADAM metallopeptidase with thrombospondin type 1 motif 13)
- DKK1 (dickkopf Wnt signaling pathway inhibitor 1)
- HEY2 (hes related family bHLH transcription factor with YRPW motif 2)
- SMUG1 (single-strand-selective monofunctional uracil-DNA glycosylase 1)
- HSPB8 (heat shock protein family B (small) member 8)
- CD207 (CD207 molecule)
- IRAK4 (interleukin 1 receptor associated kinase 4)
- GP6 (glycoprotein VI platelet)
- COL18A1 (collagen type XVIII alpha 1 chain)
- NT5C1A (5'-nucleotidase, cytosolic IA)
- LOXL3 (lysyl oxidase like 3)
- CHST14 (carbohydrate sulfotransferase 14)
- ANBC (Aneurysmal bone cysts)
- PCSK9 (proprotein convertase subtilisin/kexin type 9)
- MIR145 (microRNA 145)
- CERNA3 (competing endogenous lncRNA 3 for miR-645)
